GO term: epoxide hydrolase activity
Species: Danio rerio
Database: Gene Ontology annotations
Description: Catalysis of the reaction: an epoxide + H2O = an ethanediol.
Identifier: GO:0004301
Parent terms: is a ether hydrolase activity
Child terms with annotated genes: cis-stilbene-oxide hydrolase activity (1)
Aspect: molecular function
Evidence codes: IBA biological aspect of ancestor; IEA electronic annotation

Genes annotated directly (2):
- ephx4 (epoxide hydrolase 4): enables, IEA
- ephx5 (epoxide hydrolase 5): enables, IBA
